Organism: Mus musculus
Source: miEAA, GO Annotations mature

microRNAs (2):
mmu-miR-133a-3p mmu-miR-1a-3p

microRNA set: positive regulation of voltage-gated potassium channel activity involved in ventricular cardiac muscle cell action potential repolarization (GO:1903762)
